# hazardous drinking

Organism: Homo sapiens
Source: DisGeNET, all sources
Class: Mental or Behavioral Dysfunction

Score below 0.1, mostly text-mined (11):
ADH1B SLC6A4 ADH1C ALDH2 AVP FBL MAOA PER2 AKR1A1 WASF3 DDX53

UMLS: C0683342
